Organism: Caenorhabditis elegans
Source: WormEnrichr library GO Biological Process AutoRIF
Set type: genes linked to the term through PubMed papers that mention both

Genes (26):
- cdc-48.2 (Transitional endoplasmic reticulum ATPase homolog 2)
- png-1 (Peptide-N(4)-(N-acetyl-beta-glucosaminyl)asparagine amidase)
- rrf-3 (RNA-directed RNA polymerase)
- sel-1 (S5 DRBM domain-containing protein)
- ubql-1 (Ubiquilin)
- erl-1 (Erlin)
- itr-1 (Inositol 1,4,5-trisphosphate receptor itr-1)
- pgp-3 (Multidrug resistance protein pgp-3)
- rde-1 (Piwi domain-containing protein)
- rnf-1 (RING-type domain-containing protein)
- skr-5 (Skp1-related protein)
- marc-6 (RING-type E3 ubiquitin transferase)
- ubxn-3 (UBX domain-containing protein 3)
- lig-4 (DNA ligase IV)
- rnf-121 (E3 ubiquitin ligase rnf-121)
- ubxn-2 (SEP domain-containing protein;UBX domain-containing protein;UBX domain-containing protein 2)
- alfa-1 (ALS/FTD Associated gene homolog)
- hrdl-1 (E3 ubiquitin-protein ligase hrd-like protein 1)
- cdc-48.1 (Transitional endoplasmic reticulum ATPase homolog 1)
- dnj-27 (DnaJ homolog subfamily C member 10;Thioredoxin domain-containing protein)
- xbp-1 (X-box-binding protein 1)
- rad-23 (UV excision repair protein RAD23)
- daf-16 (Forkhead box protein O)
- sid-1 (Systemic RNA interference defective protein 1)
- pat-3 (Integrin beta pat-3)
- sel-11 (E3 ubiquitin-protein ligase hrd-1)

Gene list: ERAD pathway (GO:0036503)
